TUG-424
Homo sapiens, Probes & Drugs

Targets (9):
- APLNR (apelin receptor): cellular pActivity 6.49
- FPR3 (formyl peptide receptor 3): cellular pActivity 5.84
- FPR1 (formyl peptide receptor 1): cellular pActivity 5.89
- FFAR1 (free fatty acid receptor 1): agonist; biochemical pActivity 7.5; cellular pActivity 7.34
- GPR65 (G protein-coupled receptor 65): cellular pActivity 6.44
- S1PR1 (sphingosine-1-phosphate receptor 1): cellular pActivity 6.6
- CHRM2 (cholinergic receptor muscarinic 2): cellular pActivity 6.22
- FFAR4 (free fatty acid receptor 4): cellular pActivity 5.74
- GPR183 (G protein-coupled receptor 183): cellular pActivity 6.24
